GO term: nucleotide metabolic process
Species: Bos taurus
Database: Gene Ontology annotations
Description: The chemical reactions and pathways involving a nucleotide, a nucleoside that is esterified with (ortho)phosphate or an oligophosphate at any hydroxyl group on the glycose moiety; may be mono-, di- or triphosphate; this definition includes cyclic nucleotides (nucleoside cyclic phosphates).
Identifier: GO:0009117
Synonyms: nucleotide metabolism
Parent terms: is a nucleoside phosphate metabolic process
Child terms with annotated genes: purine nucleotide metabolic process (212); pyrimidine nucleotide metabolic process (40); nucleotide biosynthetic process (134); nucleotide catabolic process (74); cyclic nucleotide metabolic process (31); ribonucleotide metabolic process (171); 2'-deoxyribonucleotide metabolic process (29); diadenosine polyphosphate metabolic process (3); nicotinamide nucleotide metabolic process (81); flavin adenine dinucleotide metabolic process (2)
Aspect: biological process
Evidence codes: IEA electronic annotation

Genes annotated directly: involved in, IEA (5):
- GMPR (guanosine monophosphate reductase)
- GMPR2 (guanosine monophosphate reductase 2)
- NME6 (NME/NM23 nucleoside diphosphate kinase 6)
- NT5C1A (5'-nucleotidase, cytosolic IA)
- NT5C1B (5'-nucleotidase, cytosolic IB)

Further genes annotated to more specific terms (246):
A0A3Q1M7G3 A0A3Q1MQJ9 A0AAA9S5Y6 A0AAA9TPG3 A0ABI0NL44 A0ABI0NZB8 A0ABI0P0L4 ABCC6 ACO1 ADA ADCY1 ADCY10 ADCY2 ADCY3 ADCY4 ADCY5 ADCY6 ADCY7 ADCY8 ADCY9 ADK ADPGK ADSL ADSS1 ADSS2
AFMID AK1 AK2 AK3 AK4 AK5 AK9 ALDOA ALDOB ALDOC AMPD1 AMPD2 AMPD3 APRT ASPDH ATIC ATP1A2 ATP5F1A ATP5F1B ATP5F1C ATP5F1D ATP5F1E ATP5MC1 ATP5MC2 ATP5MC3
ATP5ME ATP5MF ATP5MG ATP5PB ATP5PD ATP5PF ATP5PO ATP6 ATP6V1A ATP6V1B1 ATP6V1B2 ATP8 BPGM CAD CDA CDADC1 CLPX CMPK1 CMPK2 CNP COX11 CTPS1 CTPS2 DCK DCTPP1
DGUOK DHODH DNPH1 DPYD DTYMK DUT E1B959 E1BA06 ENO1 ENO2 ENO3 ENO4 ENPP1 ENPP3 ENTPD5 FHIT FLAD1 FMO2 G5E6K1 G6PD GAPDH GAPDHS GART GCK GDA
GMPS GOT1 GPD2 GPI GTPBP1 GUCY1A1 GUCY1A2 GUCY1B1 GUCY2C GUCY2D GUCY2F GUK1 HAAO HINT1 HK1 HK2 HK3 HKDC1 HPRT1 IDH1 IDH2 IDO2 IMPDH1 IMPDH2 ITPA
KHK KMO KYNU LOC101906916 LOC112447087 LOC132342133 LOC132343201 LOC132345003 LOC132345191 LOC788745 LOC790312 LRRK2 MDH1 MDH1B MDH2 ME1 MFN1 MYH7 NADK NADK2 NADSYN1 NAMPT NAPRT NAXD NAXE
NME1 NME2 NME3 NME4 NME5 NME7 NME9 NMNAT1 NMNAT2 NNT NOCT NPPA NPPB NPPC NPR1 NPR2 NT5C NT5C2 NT5E NT5M NUDT10 NUDT12 NUDT16 NUDT17 NUDT18
NUDT2 NUDT3 NUDT5 PAICS PAPSS1 PAPSS2 PARG PARP1 PARP14 PDE2A PDE4A PDE4C PDE5A PDE8A PDE8B PDE9A PFAS PFKFB2 PFKL PFKM PFKP PGAM1 PGAM2 PGD PGK1
PGK2 PGLS PKLR PKM PNP PPAT PRPS1 PRPS1L1 PRPS2 PRPSAP1 PRPSAP2 QPRT RAB23 RAN RBKS RFK RPE RPIA RRM1 RRM2 SAMHD1 SARM1 SHMT1 SHPK SLC25A11
SLC25A12 SLC25A13 SLC25A22 SPSB1 SULT1C3 TALDO1 TGFB1 TK1 TKT TPI1 TYMS UCK1 UCK2 UCKL1 UCP2 UMPS UPB1 UPP1 UPP2 URAD VCP
